presumptive floor plate
Danio rerio, ZFIN single-gene phenotypes, by affected structure or process

Embryonic structure, the part of the neural plate fated to become floor plate.

Identifier: ZFA:0001218
Parent terms: is a anatomical entity; is a embryonic structure; part of neural plate
Aspect: zebrafish anatomy

Genes whose perturbation gives this phenotype (1):
- foxh1 (forkhead box H1): (cell decreased amount) foxh1<ty68b/ty68b> ZDB-PUB-970210-11; (cell undifferentiated) foxh1<ty68b/ty68b> ZDB-PUB-970210-11
